GO term: positive regulation of heart contraction
Species: Canis lupus familiaris
Database: Gene Ontology annotations
Description: Any process that activates or increases the frequency, rate or extent of heart contraction.
Identifier: GO:0045823
Synonyms: positive regulation of cardiac contraction; up regulation of heart contraction; up-regulation of heart contraction; upregulation of heart contraction
Parent terms: is a regulation of heart contraction; is a positive regulation of blood circulation
Regulates: positively regulates heart contraction
Child terms with annotated genes: positive regulation of heart rate (8); positive regulation of cardiac muscle contraction (3)
Aspect: biological process
Evidence codes: IEA electronic annotation

Genes annotated directly: involved in, IEA (4):
ADRB1, GSK3A, HRC, TGFB2

Further genes annotated to more specific terms (9):
KCNQ1, RGS2, SLC1A1, EDN1, ADM2, ADM, ADM5, ACE2, SCN3B
